Organism: Drosophila melanogaster
Source: Alliance of Genome Resources disease annotations
Evidence codes: IEA electronic annotation

Associated genes (4):
- CG31294 (uncharacterized protein): implicated via orthology, IEA based on TTC12 (Hsa)
- CG34274 (uncharacterized protein): implicated via orthology, IEA based on TTC12 (Hsa)
- CG34297 (uncharacterized protein): implicated via orthology, IEA based on TTC12 (Hsa)
- CG6980 (uncharacterized protein): implicated via orthology, IEA based on TTC12 (Hsa)

Disease: primary ciliary dyskinesia 45
A primary ciliary dyskinesia characterized by absence of inner dynein arms with some axonemal disorganization in airway epithelial cells, absence of both inner and outer dynein arms in sperm from infertile male patients, recurrent sinopulmonary infections, defective mucociliary clearance, and absence of laterality defects that has material basis in homozygous or compound heterozygous mutation in the TTC12 gene on chromosome 11q23.2.
Identifier: DOID:0111857
Synonyms: CILD45; primary ciliary dyskinesia 45 without situs inversus; TTC12-RELATED CONDITION
Parent terms: is a autosomal recessive disease; is a primary ciliary dyskinesia
